MP_DECREASED_DOUBLE_NEGATIVE_T_CELL_NUMBER
Mus musculus, MSigDB 2026.2.Mm, Mammalian Phenotype Ontology

reduced numbers of the subset of T cells found in the thymus that express neither CD4 nor CD8

Exact source: MP:0005089

Members (48):
- Arhgap45 (Rho GTPase activating protein 45)
- Bcl11a (BCL11 transcription factor A)
- Cdk6 (cyclin dependent kinase 6)
- Dclre1c (DNA cross-link repair 1C)
- Flt3l (FMS-like tyrosine kinase 3 ligand)
- Foxn1 (forkhead box N1)
- Gata3 (GATA binding protein 3)
- Gfi1 (growth factor independent 1 transcription repressor)
- Gpr15 (G protein-coupled receptor 15)
- Ikzf1 (IKAROS family zinc finger 1)
- Il2 (interleukin 2)
- Il2rg (interleukin 2 receptor, gamma chain)
- Kat6a (K(lysine) acetyltransferase 6A)
- Kitl (kit ligand)
- Kmt2e (lysine (K)-specific methyltransferase 2E)
- Lat (linker for activation of T cells)
- Lcp2 (lymphocyte cytosolic protein 2)
- Lig4 (ligase IV, DNA, ATP-dependent)
- Lrfn2 (leucine rich repeat and fibronectin type III domain containing 2)
- Lrrc8a (leucine rich repeat containing 8A VRAC subunit A)
- Mcl1 (myeloid cell leukemia sequence 1)
- Mcm4 (minichromosome maintenance complex component 4)
- Mdm2 (MDM2 proto-oncogene)
- Msi2 (musashi RNA-binding protein 2)
- Ncaph2 (non-SMC condensin II complex, subunit H2)
- Nfkbia (nuclear factor of kappa light polypeptide gene enhancer in B cells inhibitor, alpha)
- Notch1 (notch 1)
- Pax1 (paired box 1)
- Pdia6 (protein disulfide isomerase associated 6)
- Pole3 (polymerase (DNA directed), epsilon 3 (p17 subunit))
- Prkch (protein kinase C, eta)
- Prkcq (protein kinase C, theta)
- Prkdc (protein kinase, DNA activated, catalytic polypeptide)
- Ptcra (pre T cell antigen receptor alpha)
- Ptprc (protein tyrosine phosphatase receptor type C)
- Rad50 (RAD50 double strand break repair protein)
- Rag2 (recombination activating gene 2)
- Rnf8 (ring finger protein 8)
- Rorc (RAR-related orphan receptor gamma)
- Rpl22 (ribosomal protein L22)
- Snrnp40 (small nuclear ribonucleoprotein 40 (U5))
- Spi1 (Spi-1 proto-oncogene)
- Syk (spleen tyrosine kinase)
- Tap1 (transporter 1, ATP-binding cassette, sub-family B (MDR/TAP))
- Tle4 (transducin-like enhancer of split 4)
- Tsc22d3 (TSC22 domain family, member 3)
- Vav1 (vav guanine nucleotide exchange factor 1)
- Zbtb1 (zinc finger and BTB domain containing 1)
